GO term: DNA strand exchange activity
Species: Schizosaccharomyces pombe
Database: Gene Ontology annotations
Description: Catalysis of the identification and base-pairing of homologous sequences between single-stranded DNA and double-stranded DNA.
Identifier: GO:0000150
Synonyms: recombinase activity
Parent terms: is a catalytic activity, acting on DNA
Aspect: molecular function
Evidence codes: IBA biological aspect of ancestor; IDA direct assay; IEA electronic annotation; ISO sequence orthology

Genes annotated directly (5):
- mhr1 (mitochondrial 54S ribosomal protein mL67): enables, IEA
- rad57 (DNA recombination mediator, RecA family ATPase Rad57/Rhp57): enables, IBA
- rti1 (DNA repair and recombination protein): enables, ISO
- dmc1 (RecA family recombinase DMC1): enables, IDA PMID:15899844; IDA PMID:16921379; IDA PMID:24186976; IEA; 1 more
- rad51 (RecA family recombinase RAD51): enables, IDA PMID:15899844; IDA PMID:16921379; IEA; IBA

Complexes and other annotated entities (1):
- SWI5-SWI2 mating-type switching complex: enables, IDA PMID:36951094
